# Suffering, Physical

Organism: Homo sapiens
Source: DisGeNET, all sources
Class: Sign or Symptom

Score 0.3 or more (49):
ADM, AKT1, ALB, AQP1, AVP, BDKRB1, BDKRB2, CACNA2D1, CNR1, COMT, CRH, CSF2, CSF3, DRD2, EDN1, GCH1, GRIN1, HCRT, HGF, NRG1, HOXD1, HRH1, HTR1A, HTR7, IFNA2,
IL1RN, IL2, KNG1, NPPA, NPPB, NPR1, NTSR1, OPRK1, OXT, PDYN, PENK, PNOC, POMC, SLC9A1, TAC1, TNF, TRH, VIP, TRPV1, TRPA1, HTR3B, PROKR1, PLCB1, DISC1

Score 0.1 to 0.3 (1):
- ABCB1 (ATP binding cassette subfamily B member 1)

UMLS: C0751408
